# L-ornithine transmembrane transport

Organism: Mus musculus
Source: Gene Ontology annotations
Aspect: biological process
Evidence codes: IBA biological aspect of ancestor; IDA direct assay; ISO sequence orthology

The directed movement of L-ornithine across a membrane.

Genes annotated directly (3):
- Slc7a2 (solute carrier family 7 (cationic amino acid transporter, y+ system), member 2): involved in, IBA | acts upstream of or within, IDA PMID:8385111
- Slc25a2 (solute carrier family 25 (mitochondrial carrier, ornithine transporter) member 2): involved in, ISO
- Slc7a1 (solute carrier family 7 (cationic amino acid transporter, y+ system), member 1): involved in, IDA PMID:1652100; IDA PMID:1908564; IBA

Further genes annotated to more specific terms (3):
Slc25a29, Slc7a3, Slc25a15

Identifier: GO:1903352
Parent terms: is a ornithine transport; is a L-alpha-amino acid transmembrane transport
Child terms with annotated genes: L-ornithine import across plasma membrane (2); mitochondrial L-ornithine transmembrane transport (3)
